histone methyltransferase activity
Saccharomyces cerevisiae S288C, Gene Ontology annotations

Catalysis of the reaction: S-adenosyl-L-methionine + histone = S-adenosyl-L-homocysteine + methyl-histone. Histone methylation generally occurs on either an arginine or a lysine residue.

Identifier: GO:0042054
Synonyms: histone methylase activity; histone N-methyltransferase activity
Parent terms: is a protein methyltransferase activity; is a histone modifying activity
Child terms with annotated genes: histone H3 methyltransferase activity (10); histone H2A methyltransferase activity (2)
Aspect: molecular function
Evidence codes: EXP inferred from experiment; IBA biological aspect of ancestor; IDA direct assay; IEA electronic annotation

Genes annotated directly (5):
- HMT1 (protein-arginine omega-N methyltransferase HMT1): enables, IBA
- SET6 (Set6p): enables, IBA
- SET2 (histone methyltransferase SET2): enables, IEA
- SET5 (S-adenosylmethionine-dependent methyltransferase): enables, EXP PMID:22343720; IBA; IEA
- HSL7 (protein arginine N-methyltransferase): enables, IDA PMID:10903903; IEA

Further genes annotated to more specific terms (11):
SPP1 SWD1 SWD3 YMR265C SWD2 DOT1 SDC1 SET1 SHG1 BRE2 NOP1
